Gene class: Glutaricaciduria
Species: Homo sapiens
Database: Human Protein Atlas

Genes (5):
- ETFDH (electron transfer flavoprotein dehydrogenase)
- ETFB (electron transfer flavoprotein subunit beta)
- ETFA (electron transfer flavoprotein subunit alpha)
- SUGCT (succinyl-CoA:glutarate-CoA transferase)
- GCDH (glutaryl-CoA dehydrogenase)
